GO term: 2-oxoglutarate-dependent dioxygenase activity
Species: Dictyostelium discoideum
Database: Gene Ontology annotations
Description: Catalysis of the reaction: A + 2-oxoglutarate + O2 = B + succinate + CO2. This is an oxidation-reduction (redox) reaction in which hydrogen or electrons are transferred from 2-oxoglutarate and one other donor, and one atom of oxygen is incorporated into each donor.
Identifier: GO:0016706
Synonyms: 2-oxoglutarate dioxygenase activity; oxidoreductase activity, acting on paired donors, with incorporation or reduction of molecular oxygen, 2-oxoglutarate as one donor, and incorporation of one atom each of oxygen into both donors
Parent terms: is a oxidoreductase activity, acting on paired donors, with incorporation or reduction of molecular oxygen; is a dioxygenase activity
Child terms with annotated genes: peptidyl-proline dioxygenase activity (1); histone H3K4me/H3K4me2/H3K4me3 demethylase activity (2); oxidative RNA demethylase activity (1); broad specificity oxidative DNA demethylase activity (1); phytanoyl-CoA dioxygenase activity (3); histone H3K36 demethylase activity (1)
Aspect: molecular function
Evidence codes: IBA biological aspect of ancestor; IEA electronic annotation; ISS sequence or structural similarity

Genes annotated directly (4):
- DDB_G0270778 (hypothetical protein): enables, IEA
- DDB_G0274231 (hypothetical protein): enables, IEA
- DDB_G0293582 (2-oxoglutarate and Fe-dependent oxygenase family protein): enables, IEA
- jcdG (cupin region-containing protein): enables, ISS

Genes annotated directly: enables, IBA (10):
Ddaco, DDB_G0283291, DDB_G0288859, DDB_G0292888, jcdA, jcdB, jcdC, jcdD, jcdE, jcdF

Genes annotated directly: enables, IBA; IEA (4):
DDB_G0275385 DDB_G0287671 DDB_G0284409 DDB_G0286203

Shown not to apply (2):
- DDB_G0281783 (hypothetical protein): enables, IBA
- DDB_G0285501 (hypothetical protein): enables, IBA

Further genes annotated to more specific terms (6):
DDB_G0293542, phyA, rbbB, alkB, DDB_G0349042, DDB_G0282495
